PDSS2
Homo sapiens, miEAA, miRTarBase mature

microRNAs (2):
hsa-miR-142-3p hsa-miR-26b-5p
